Set: PMC2537559__F5
Species: Homo sapiens
Database: Harmonizome dataset PFOCR Pathway Figure Associations 2023
Description: Alterations in adhesion-mediated signaling and cytoskeleton remodeling in metastatic cancer (Pathway Figure Optical Character Recognition, )
Study: PMC2537559
Link: https://pfocr.wikipathways.org/figures/PMC2537559__F5.html
Set type: pathway

Genes (14):
- CRB2 (crumbs cell polarity complex component 2)
- PLAUR (plasminogen activator, urokinase receptor)
- PLAT (plasminogen activator, tissue type)
- TRIO (trio Rho guanine nucleotide exchange factor)
- DOCK1 (dedicator of cytokinesis 1)
- PLAU (plasminogen activator, urokinase)
- HRAS (HRas proto-oncogene, GTPase)
- XIAP (X-linked inhibitor of apoptosis)
- VEGFA (vascular endothelial growth factor A)
- MMP13 (matrix metallopeptidase 13)
- ILK (integrin linked kinase)
- SMAD3 (SMAD family member 3)
- PTEN (phosphatase and tensin homolog)
- VAV1 (vav guanine nucleotide exchange factor 1)
